Organism: Homo sapiens
Source: miEAA, miRPathDB GO Biological process mature

microRNAs (24):
hsa-miR-126-3p, hsa-miR-133b, hsa-miR-200b-3p, hsa-miR-1302, hsa-miR-206, hsa-miR-29a-3p, hsa-miR-200c-3p, hsa-miR-181b-5p, hsa-miR-29b-3p, hsa-let-7c-5p, hsa-miR-34a-5p, hsa-miR-132-3p, hsa-miR-451a, hsa-miR-21-5p, hsa-miR-125a-5p, hsa-miR-27a-3p, hsa-miR-9-5p, hsa-miR-22-3p, hsa-miR-199a-5p, hsa-miR-184, hsa-miR-140-5p, hsa-miR-182-5p, hsa-miR-744-5p, hsa-miR-181a-5p

microRNA set: regulation of protein binding
